Organism: Homo sapiens
Source: Harmonizome dataset GO Biological Process Annotations
Set type: biological process
Association: gene-biological process associations from curated gene annotations
Measurement: association by literature curation

Genes (20):
- NOX1 (NADPH oxidase 1)
- COL1A1 (collagen type I alpha 1 chain)
- FAS (Fas cell surface death receptor)
- CDK4 (cyclin dependent kinase 4)
- BNIP3 (BCL2 interacting protein 3)
- SFTPC (surfactant protein C)
- CAV1 (caveolin 1)
- SOD2 (superoxide dismutase 2)
- FOXO1 (forkhead box O1)
- PPARG (peroxisome proliferator activated receptor gamma)
- PDGFRB (platelet derived growth factor receptor beta)
- CYP1A1 (cytochrome P450 family 1 subfamily A member 1)
- EPO (erythropoietin)
- BDNF (brain derived neurotrophic factor)
- ATG7 (autophagy related 7)
- CAT (catalase)
- CDKN1A (cyclin dependent kinase inhibitor 1A)
- PDPN (podoplanin)
- EGR1 (early growth response 1)
- NCF2 (neutrophil cytosolic factor 2)

Gene set: response to increased oxygen levels
Any process that results in a change in state or activity of a cell or an organism (in terms of movement, secretion, enzyme production, gene expression, etc.) as a result of a stimulus reflecting an increase in the level of oxygen. (Gene Ontology, GO_0036296)
Link: http://amigo.geneontology.org/amigo/term/GO:0036296
